Organism: Homo sapiens
Source: DSigDB
Evidence: kinase inhibitor profiling, GSK panel

Targets (1):
- EGFR (epidermal growth factor receptor): 13.77% of control activity at 1uM

Compound: GW568377A
